Organism: Sus scrofa
Source: Gene Ontology annotations
Aspect: biological process
Evidence codes: IEA electronic annotation

Genes annotated directly (1):
- WRAP53 (WD repeat containing antisense to TP53): involved in, IEA

GO term: telomerase RNA localization to Cajal body
A process in which telomerase RNA (TERC) is transported to, or maintained in, a Cajal body.
Identifier: GO:0090671
Parent terms: is a RNA localization to Cajal body; is a telomerase RNA localization
